Organism: Homo sapiens
Source: Human Phenotype Ontology gene annotations

Genes with this phenotype in their diseases (1):
- STRA6 (signaling receptor and transporter of retinol STRA6): microphthalmia, syndromic 9 (OMIM:601186)

Phenotype: Multilobulated spleen
The fetal spleen is lobulated, and these lobules normally disappear before the birth. Lobulation of the spleen may persist into adult life and be typically seen along the medial part of the spleen. A persisting lobule results in a variation in shape of the spleen.
Identifier: HP:0020186
Synonyms: Multi-lobulated spleen
Parent terms: is a Abnormal spleen morphology
